sialate O-acetylesterase activity
Danio rerio, Gene Ontology annotations

Catalysis of the reaction: N-acetyl-O-acetylneuraminate (free or glycosidically bound) + H2O = N-acetylneuraminate + acetate.

Identifier: GO:0001681
Parent terms: is a acetylesterase activity
Aspect: molecular function
Evidence codes: IBA biological aspect of ancestor; IEA electronic annotation

Genes annotated directly (1):
- siae (sialic acid acetylesterase): enables, IEA; IBA
